# DAGKc

Organism: Homo sapiens
Source: Enrichr library Pfam InterPro Domains
Set type: genes whose proteins contain a domain or belong to a family
Resource: ftp://ftp.ebi.ac.uk/pub/databases/interpro/

Genes (14):
AGK, CERK, CERKL, DGKA, DGKB, DGKD, DGKE, DGKH, DGKI, DGKK, DGKZ, IPR001206, SPHK1, SPHK2
